Gene list: BCL6
Organism: Homo sapiens
Source: Harmonizome dataset MotifMap Predicted Transcription Factor Targets
Set type: transcription factor
Association: target gene-transcription factor associations predicted using known transcription factor binding site motifs
Measurement: association by computational motif search
B-cell CLL/lymphoma 6. The protein encoded by this gene is a zinc finger transcription factor and contains an N-terminal POZ domain. This protein acts as a sequence-specific repressor of transcription, and has been shown to modulate the transcription of START-dependent IL-4 responses of B cells. This protein can interact with a variety of POZ-containing proteins that function as transcription corepressors. This gene is found to be frequently translocated and hypermutated in diffuse large-cell lymphoma (DLCL), and may be involved in the pathogenesis of DLCL. Alternatively spliced transcript variants encoding different protein isoforms have been found for this gene. [provided by RefSeq, Sep 2008] (NCBI Entrez Gene Database, 604)

Genes (4):
- NOVA2 (NOVA alternative splicing regulator 2)
- AKAP12 (A-kinase anchoring protein 12)
- MCOLN3 (mucolipin TRP cation channel 3)
- BCORL1 (BCL6 corepressor like 1)
